Organism: Homo sapiens
Source: miEAA, NPInter mature

microRNAs (1):
- hsa-miR-106a-3p

microRNA set: BX284650.1
